Organism: Homo sapiens
Source: miEAA, miRTarBase mature

microRNAs (17):
hsa-miR-6808-5p hsa-miR-1247-3p hsa-miR-4327 hsa-miR-4768-3p hsa-miR-4537 hsa-miR-6516-5p hsa-miR-455-3p hsa-miR-186-5p hsa-miR-30a-5p hsa-miR-7846-3p hsa-miR-4649-3p hsa-miR-1827 hsa-miR-4722-5p hsa-miR-6499-3p hsa-miR-5186 hsa-miR-940 hsa-miR-6893-5p

microRNA set: UTP11
